adult midgut region R4
Drosophila melanogaster, Alliance of Genome Resources curated wild-type expression

Region of the adult midgut that forms a complex loop and that re-orients the gut towards the posterior part of the abdomen and ends ventrally. It can be subdivided into an anterior part containing an extremely folded epithelium (R4a) and two posterior regions composed of cells with short apical protrusions resulting in an enlarged lumen (R4b and R4c).

Identifier: FBbt:00110901
Parent terms: is a adult midgut region; part of adult posterior midgut

Genes expressed here (3):
- AstC (Allatostatin C): (adult stage, in situ reporter) PMID:35121731
- upd3 (unpaired 3): (adult stage, in situ reporter) PMID:23733344
- rk (rickets): (adult stage, in situ reporter) PMID:30344016
